Gene set: chd3
Organism: Homo sapiens
Source: Harmonizome dataset GeneRIF Biological Term Annotations
Set type: biological term
Association: gene-biological term associations from literature-supported statements describing functions of genes
Measurement: association by literature curation
chromodomain helicase DNA binding protein 3. This gene encodes a member of the CHD family of proteins which are characterized by the presence of chromo (chromatin organization modifier) domains and SNF2-related helicase/ATPase domains. This protein is one of the components of a histone deacetylase complex referred to as the Mi-2/NuRD complex which participates in the remodeling of chromatin by deacetylating histones. Chromatin remodeling is essential for many processes including transcription. Autoantibodies against this protein are found in a subset of patients with dermatomyositis. Three alternatively spliced transcripts encoding different isoforms have been described. [provided by RefSeq, Jul 2008] (NCBI Entrez Gene Database, 1107)

Genes (5):
CHD3, CHD4, HABP4, PSEN1, SERBP1
